Set: Esophageal Neoplasms
Species: Homo sapiens
Database: Harmonizome dataset HuGE Navigator Gene-Phenotype Associations
Set type: phenotype
Association: gene-phenotype associations by automated GWAS curation
Measurement: genetic association by text-mining

Genes (680):
LIG4, GRIN3A, DNAH8, COL12A1, CLPTM1L, CCNE1, DHX16, PON1, HSD3B2, SSTR1, HLA-DRB1, MSH6, FGF12, SPINK7, TMPRSS11A, FANCG, SMYD3, CASP4, BAK1, HLA-B, PPARA, NRAS, CCNB1, AKT1, IL12B,
ATF1, NOTCH1, BAG6, ITGA7, NBN, AHRR, PAK1, PAK4, ALOX5, RPS6KB2, GABPA, TP53, IL2, IRAG2, FADS1, CYP11A1, KCNQ3, SMAD2, TIMP4, RRM1, ADH7, DNMT3B, MTR, IGFBP3, GHR,
MSLN, CYP17A1, MMP13, TGFBR1, FLACC1, PTEN, DNAH1, TYMS, DGCR8, CYP2A6, BHMT, DNMT3A, HIF1AN, PARP1, NPY, PDGFRA, PIK3CG, RGS2, LIG1, BIRC5, DDX20, SMARCA2, DRD2, PHC1, AKR1C3,
IGF1, EGF, DLC1, TNF, HLA-C, PGR, PPARGC1B, SHBG, TRAK2, ZNF624, NOD1, ATP7B, EMSY, HUS1B, ASCC1, MYC, HLA-DQA1, NEIL1, CDK6, CASP7, PTGS1, CX3CR1, GNAS, MIR26A1, UGT1A6,
MUC1, IL10, CRNN, GSTZ1, MMP3, UGT1A4, CFTR, MIR124-1, FOXC1, PWAR1, MTRR, CTLA4, ATM, ALDH1L1, CASP9, CTHRC1, MIR196A2, EPX, PLA2G5, CYP39A1, CDK7, HSD17B1, THBS1, CDA, HLA-DQB1,
IL15RA, PIWIL1, MIR604, BIRC3, TLR1, XPO1, CBS, MST1R, AGO1, IGFBP1, DOCK2, INPPL1, PDGFRB, ACYP2, HMOX1, TNFRSF1B, S100A3, KMT2D, GTF2H3, HELQ, XDH, IFNG, LEPR, MIR499B, CLK2,
IFNAR2, ABCC2, TIMP2, TOP1MT, TP53I3, SFTPD, MSH2, CCL5, AGO2, GPX2, ELMO1, MET, WRAP53, VHL, TGFA, FAM3B, ALDH2, KLF6, ITGA3, LHX4, MPG, XPO5, TGFB1, ITGA2, NQO1,
MUCL3, KMT2C, WRN, MIR219A1, COMT, HSD17B4, FGFR4, NOS2, SPART, CAPN2, IFNGR1, IL23R, CCNH, IL10RA, MBL2, ERCC5, FAT4, SHMT1, LZTS1, IL18RAP, RUNX1, STING1, REV3L, PMS2, POLE,
MIR30C1, BRAF, ABL1, REV1, IL6R, CDC25A, GPAM, IL1B, XRCC3, RB1CC1, AURKA, UBE2E2, CSK, XRCC4, EHMT1, DPYD, CD44, PGLYRP2, NFE2L2, SLC19A1, AR, CHRNB4, TNFRSF6B, TLR9, BRCA1,
EHMT2, MIR499A, ABCC1, RB1, IL6, ATP1B1, FAT1, WASL, RGS11, IGF1R, CASP10, BRCA2, MDM2, MTHFR, ABCB1, GHRHR, ICOS, FBLN2, GH2, CDKN2B, CCNA2, MIR608, APC, MARK1, XRCC6,
MMP1, POLQ, PTPN13, TARBP2, SGPP2, GJB5, PPARGC1A, GUCY2D, BCL2L1, SULF1, IL18, TDG, GSTT2, SSTR2, BTNL2, CYP1A1, PIK3C2A, SGCD, PLCB1, GGH, FUT6, EDN1, MIR27A, MMP2, MT-ND3,
CYP24A1, KLF12, SULT1A1, ZRANB3, TRIM29, TLR4, RAD52, CFAP57, PPIP5K1, AKAP10, NRIP1, GHSR, NR1I2, GNAI3, PDE4D, LEP, TNFRSF1A, MMP12, ABCC3, POU1F1, AKR7A3, B3GNT3, CDH1, GHRH, PIK3C3,
PRKG1, PPARD, ERCC2, PTPRD, TAP2, CHRNA5, GSTT2B, HSD3B1, QTMAN, ABCB4, DIRC3, PTPRJ, PRDX2, PMS1, ARNT, ALDH4A1, BARD1, CYP2C18, EGFR, ERBB2, VDR, IL17RB, PRLR, PLCG2, CHRNA3,
IL5, SLC39A6, PRDX6, RGS5, MTOR, MDM4, HSD17B2, ALOX12, FUT3, MYH3, POLB, CYP1B1, SLC23A2, ACCS, MSH3, FUT2, RGS17, INSIG2, XPC, IL37, MTCL1, MIR34B, RAG1, COL4A1, CCND3,
F5, IL17A, ZNF24, FPGS, MMP7, ADH1C, MMP9, CRTC1, CYP3A7, GPX3, MIR146A, SULT1C2, LOX, AXIN2, TXNDC5, POP1, IFNGR2, ATP1B2, FGF10, HTR1A, GPX4, MS4A6A, WWOX, ATR, ADH4,
MEN1, KLRK1, GPR158, MLH3, DIDO1, XRCC1, IL1RN, FEN1, HLA-A, SLC29A2, PIK3R3, LRFN2, NOS3, AKT2, BCL6, SOD2, IRS1, MIR492, PTPN11, CDKN1A, CYP1A2, NCAM1, GEMIN4, CD14, MSR1,
RAN, IL1A, TLR6, CYP2E1, SMAD4, THRB, DUSP23, CHEK1, RASSF1, GPANK1, AFP, ICAM1, GSTT1, IL12RB1, ASH1L, UNC5CL, MAP2K1, IL9, CHRNE, PADI4, PRDX1, SLC9A9, AKAP9, NAT1, TP73,
MROH9, XPA, THBD, MAP2K4, SLC11A1, MIR423, RAD23B, DCAF13, UGT1A7, VEGFA, GALNT13, MUTYH, EXO1, CASP2, SLC22A2, CAPN9, GSTP1, CDH11, IGF2, MIR631, ABCC4, IL4, KIF26B, EPHB1, PLCE1,
MGMT, IL12A, OPCML, LATS1, ARID1A, MIR30A, FCGR2A, UGT1A1, RAD18, CCN2, CASP3, HFE, IL15, RAD51, RUBCNL, MLH1, LTA, KRAS, OPRM1, TRIO, FASLG, ABCB11, CA11, MMP10, FOXF1,
NRP1, CDH2, CDK4, KCNH1, TNC, SLC29A1, ANKRD62P1-PARP4P3, SLC52A3, ADIPOQ, ACE, CXCR2, MTHFD1, TP53BP1, CD24, GHRL, CDH12, LIG3, IGF2R, RAB27A, APAF1, TSC1, PIN1, BID, ESR1, CRP,
ENAH, ADH1B, NRXN1, ERCC4, RGS1, AHR, TERT, FAT2, GH1, SLC23A1, CASP8, CP, MMP14, ADAM29, PALM2AKAP2, TLR10, CLOCK, NTRK2, ARL6IP5, RBL1, CYP2C9, PKP4, HIF1A, SYNE1, MYCL,
MIR100, MAPK8, MIR34C, PTGIS, IL3, DELEC1, CNR1, FLT1, NAT2, FARSB, EPHX1, HAPLN1, GSTA1, BARX1, NFKBIA, HOTAIR, FGFRL1, CDC25C, MLST8, HUS1, FANCE, PDCD5, PTGES, CYP19A1, RXRG,
PIK3CA, CYP3A5, PIK3CB, ZBTB20, BUB1B, PRKCA, PERP, XRCC5, CYP3A4, DTL, RAP1A, CDKN1B, PTGS2, CDK5, LTBP1, BAX, SLC10A2, MPO, ERCC6, PACSIN1, FHIT, CHEK2, RPTOR, SELENOP, LAPTM4B,
CTNNB1, ABO, FAS, MIR196A1, PLA2G2A, DDX39B, BCL2, RAD54B, NUDT1, MRE11, CYP27B1, CDK8, GRIK1, RGS6, NQO2, MIR373, CYP2C19, NFKB1, PSCA, IL27, KDM4C, TRIM27, NOD2, DROSHA, IL7R,
GSTA2, PPARG, ABCC8, CHST5, DICER1, UGT1A8, AKR1A1, PRKAA1, TSC2, UMPS, SLC22A16, ASCC3, IRF3, RET, PSD3, DAD1, CFLAR, DLEC1, ERCC1, HSD17B3, CXCR1, MBD2, CHD1L, MTHFD2, DCC,
EPG5, GSTM1, CDKN2A, CARD8, KEAP1, HLA-G, ABCG2, SERPINI2, ABCA4, ERBB4, XRCC2, SPP1, GSK3B, CXCL8, MBD4, COL11A1, OGG1, CCND1, ERCC3, SMUG1, ANKK1, KCNK2, PAK6, APEX1, TMC5,
PCNA, MIR125A, FANCA, POLI, MYO9B, CXCL12, WNT7A, POMC, RAB37, TGFBR2, IL4R, GPX1, RAD54L, IL13, KDR, ITCH, GSTM3, INPP5D, CYP2C8, IL1R1, FYN, SULT2B1, TMEM67, CD48, CAMKK1,
UGT2B4, TNFAIP2, TIMP3, TNFRSF10A, TLN1
